receptor serine/threonine kinase binding
Bos taurus, Gene Ontology annotations

Binding to a receptor that possesses protein serine/threonine kinase activity.

Identifier: GO:0033612
Parent terms: is a signaling receptor binding
Child terms with annotated genes: transmembrane receptor protein serine/threonine kinase binding (14)
Aspect: molecular function
Evidence codes: IEA electronic annotation

Genes annotated directly (1):
- BMP10 (bone morphogenetic protein 10): enables, IEA

Further genes annotated to more specific terms (14):
- CDH5 (cadherin 5)
- BMP5 (bone morphogenetic protein 5)
- BMP4 (bone morphogenetic protein 4)
- BMP6 (bone morphogenetic protein 6)
- CRIPTO (cripto, EGF-CFC family member)
- BMP7 (bone morphogenetic protein 7)
- INHBA (inhibin subunit beta A)
- A0A3Q1ME67
- SMAD7 (SMAD family member 7)
- NODAL (nodal growth differentiation factor)
- ELAPOR2 (endosome-lysosome associated apoptosis and autophagy regulator family member 2)
- SRC (SRC proto-oncogene, non-receptor tyrosine kinase)
- BMP3 (bone morphogenetic protein 3)
- PYCARD (PYD and CARD domain containing)
